Organism: Mus musculus
Source: miEAA, miRWalk GO mature

microRNAs (67):
- mmu-miR-503-5p
- mmu-miR-758-3p
- mmu-miR-33-5p
- mmu-miR-362-5p
- mmu-miR-122-5p
- mmu-miR-150-5p
- mmu-miR-298-5p
- mmu-miR-128-3p
- mmu-miR-34b-5p
- mmu-miR-19b-3p
- mmu-miR-451a
- mmu-miR-106b-5p
- mmu-miR-467b-5p
- mmu-miR-124-3p
- mmu-miR-31-5p
- mmu-miR-351-5p
- mmu-miR-181a-5p
- mmu-miR-27b-3p
- mmu-let-7e-5p
- mmu-miR-223-3p
- mmu-miR-145a-5p
- mmu-miR-30a-5p
- mmu-miR-370-3p
- mmu-miR-324-3p
- mmu-miR-125b-5p
- mmu-miR-20b-5p
- mmu-miR-103-3p
- mmu-miR-20a-5p
- mmu-miR-149-5p
- mmu-miR-301b-3p
- mmu-miR-455-3p
- mmu-let-7b-5p
- mmu-mir-483
- mmu-miR-24-3p
- mmu-miR-221-3p
- mmu-miR-222-3p
- mmu-miR-136-5p
- mmu-miR-29b-3p
- mmu-miR-135a-5p
- mmu-miR-541-5p
- mmu-miR-15a-5p
- mmu-miR-184-3p
- mmu-let-7e
- mmu-miR-146a-5p
- mmu-miR-30e-5p
- mmu-miR-29a-3p
- mmu-miR-210-3p
- mmu-miR-155-5p
- mmu-miR-9-5p
- mmu-miR-706
- mmu-miR-7b-5p
- mmu-miR-1a-3p
- mmu-miR-17-5p
- mmu-miR-206-3p
- mmu-miR-34a-5p
- mmu-miR-190a-5p
- mmu-miR-16-5p
- mmu-miR-200a-3p
- mmu-miR-135b-5p
- mmu-miR-494-3p
- mmu-miR-107-3p
- mmu-miR-340-5p
- mmu-miR-93-5p
- mmu-miR-26a-5p
- mmu-miR-425-5p
- mmu-miR-297a-5p
- mmu-miR-29c-3p

microRNA set: GO0009986 cell surface
